Organism: Homo sapiens
Source: miEAA, miRTarBase mature

microRNAs (4):
hsa-miR-335-5p, hsa-miR-18a-3p, hsa-miR-26a-5p, hsa-miR-186-5p

microRNA set: ANO3
